# cell-cell junction

Organism: Homo sapiens
Source: Harmonizome dataset GO Cellular Component Annotations 2025
Set type: cellular component
Association: gene-cellular component associations from curated gene annotations
Measurement: association by literature curation

A cell junction that forms a connection between two cells; excludes direct cytoplasmic junctions such as ring canals. (Gene Ontology, GO_0005911)

Genes (317):
ABI2, ACTG1, ACTN1, ADAM17, ADD1, ADGRB1, ADGRL3, AFDN, AHI1, AHNAK, AJAP1, AJM1, AJUBA, ALOX15B, AMTN, ANKRD42-DT, ANXA1, ANXA2, APOLD1, AQP3, AQP7, ARVCF, B4GALT1, BAIAP2, BAIAP2L1,
BAIAP2L2, BMPR2, CADM1, CADM3, CADM4, CASK, CCDC85A, CCDC85B, CCDC85C, CCN3, CD53, CDC42BPA, CDC42BPB, CDC42EP1, CDC42EP4, CDCA3, CDH10, CDH11, CDH12, CDH13, CDH15, CDH17, CDH18, CDH19, CDH2,
CDH20, CDH22, CDH24, CDH26, CDH4, CDH5, CDH6, CDH8, CDH9, CDHR3, CDSN, CEACAM1, CLDN1, CLDN10, CLDN11, CLDN15, CLDN16, CLDN17, CLDN18, CLDN19, CLDN2, CLDN20, CLDN25, CLDN3, CLDN4,
CLDN5, CLIC4, CNKSR1, CNKSR3, CNN2, CNN3, CNOT12, COL13A1, COL17A1, CRB1, CRB2, CRB3, CTNNA1, CTNNA2, CTNNA3, CTNNB1, CTNND1, CTNND2, CXADR, CYTH3, DES, DLG1, DLG5, DLL1, DNMBP,
DSC3, DSG1, DSG2, DSG3, DSG4, DSPP, ECT2, EHD4, EIF4G2, EPB41L3, EPHA2, ESAM, EZR, F11R, FAT1, FAT2, FBF1, FERMT2, FGFR4, FGFRL1, FLCN, FLNA, FLOT1, FLOT2, FLRT1,
FLRT2, FRMD4A, FRMD4B, FRMD5, FRS2, FSCN1, FZR1, GJA1, GJA4, GJA5, GJB2, GJB3, GJB6, GJC2, GJD3, GRHL2, HEG1, HEPACAM, HMCN1, HPN, IGSF11, IGSF21, ILDR1, ILDR2, ITGA5,
ITGB3, JAG1, JAM2, JAM3, JCAD, JUP, KAZN, KIAA1210, KIF20B, KIRREL1, KIRREL2, KIRREL3, KLHL24, KRIT1, KRT18, KRT80, LDB3, LIMD1, LIMS1, LIMS2, LIN7A, LIN7B, LIN7C, LLGL1, LLGL2,
LRRC7, LSR, LUZP1, MAGI2, MAGI3, MAP2K2, MAP3K1, MAPK15, MARVELD2, MICALL1, MICALL2, MLC1, MPP2, MPP3, MPP4, MPP7, MSN, MTDH, MYADM, MYH2, MYO1E, NDRG1, NECTIN1, NECTIN2, NECTIN3,
NECTIN4, NF2, NHERF4, NIBAN2, NOL6, NOTCH1, NPHP1, NPHP4, NPHS1, NPHS2, OCLN, OPALIN, PACSIN2, PAK4, PALS1, PALS2, PANX1, PANX3, PARD3, PARD3B, PARD6A, PARD6B, PARD6G, PARK7, PATJ,
PCDH1, PDLIM1, PDLIM2, PDLIM3, PDLIM4, PDLIM5, PDLIM7, PDZD11, PDZD2, PECAM1, PERP, PGM5, PIGU, PKN1, PKN2, PKP1, PKP2, PKP3, PKP4, PLEKHG4B, PLEKHG5, PLPP3, PNN, POF1B, POTEF,
PPP1CA, PRICKLE4, PRKCI, PRKCZ, PRKD2, PROC, PTK7, PTPRJ, PTPRK, PTPRM, PTPRU, PVR, PXDN, RAB10, RAP1B, RAP2B, RAP2C, RAPGEF2, RASIP1, RCAN1, RDX, RHOA, RND1, RPGRIP1L, S100A11,
SAPCD2, SCRIB, SDCBP, SDCCAG8, SH3BP1, SHROOM1, SHROOM2, SHROOM3, SHROOM4, SIRT2, SMAD7, SNAP23, SORBS1, SPTBN4, SRC, STARD10, STEAP1, STX3, STXBP6, TEK, TENM2, TIAM1, TJP1, TJP2, TLN1,
TMEM47, TMOD3, TRIM29, TRPC4, TRPV4, TWF1, UBA1, USP53, VANGL2, VCL, VEGFA, VSIG10, WDR1, WNK3, WTIP, YAP1, ZYX

Link: http://amigo.geneontology.org/amigo/term/GO:0005911
